Gene set: neuron projection maintenance
Species: Homo sapiens
Database: Harmonizome dataset GO Biological Process Annotations 2025
Link: http://amigo.geneontology.org/amigo/term/GO:1990535
Set type: biological process
Association: gene-biological process associations from curated gene annotations
Measurement: association by literature curation

Genes (12):
- ABCD1 (ATP binding cassette subfamily D member 1)
- ABCD2 (ATP binding cassette subfamily D member 2)
- APP (amyloid beta precursor protein)
- ATP1A3 (ATPase Na+/K+ transporting subunit alpha 3)
- DCTN1 (dynactin subunit 1)
- EPHB2 (EPH receptor B2)
- INS (insulin)
- INSR (insulin receptor)
- KIFBP (kinesin family binding protein)
- METAP1 (methionyl aminopeptidase 1)
- PRNP (prion protein (Kanno blood group))
- PSEN1 (presenilin 1)
